iModulon: NarL-1 iModulon
Species: Pseudomonas aeruginosa PAO1
Database: iModulonDB, dataset precise364
Regulator: NarL or Dnr
Function: Denitrification (Nitrate)
Category: Energy Metabolism
Overlap with the known regulon: precision 78%, recall 28%
Method: independent component analysis of an RNA expression compendium
Expression variance explained: 0.33%

Member genes:
- nirN (PA0509): cytochrome C [Energy production and conversion]
- PA0510: uroporphyrin-III C-methyltransferase [Coenzyme transport and metabolism]
- moaA1 (PA3870): molybdenum cofactor biosynthesis protein A [Coenzyme transport and metabolism]
- PA3871: PpiC-type peptidyl-prolyl cis-trans isomerase [Post-translational modification, protein turnover,and chaperones]
- narI (PA3872): respiratory nitrate reductase subunit gamma [Energy production and conversion]
- narJ (PA3873): respiratory nitrate reductase subunit delta [Energy production and conversion]
- narH (PA3874): respiratory nitrate reductase subunit beta [Energy production and conversion]
- narG (PA3875): respiratory nitrate reductase subunit alpha [Energy production and conversion]
- narK2 (PA3876): nitrite extrusion protein 2 [Inorganic ion transport and metabolism]
